# ZNF669 (zinc finger protein 669)

Organism: Homo sapiens
Source: ChEA3 tissue library, lung
Content: genes co-expressed with the factor in samples of this tissue

Co-expressed genes (300):
CENPL, RP11-597D13.7, ZBTB3, C19orf25, ARL14EP, ZNF543, TRGV10, TMEM105, RP11-217O12.1, ZBP1, DUSP28, MED11, PNLIPRP1, TMSB4XP4, EXOSC1, RHBG, PPP2R2B, DOCK8-AS1, GABPB1, PCDH11Y, CRACR2A, ARHGAP42P4, RINL, ZNF16, GIMAP2,
NDUFA9, MAST1, PYGM, BNIP3P28, TBCC, C5orf22, ZNF568, ZSCAN22, GVQW1, GAPDHP1, DCK, KRT26, ZNF708, ADGRD2, GPR132, TRAV39, ZNF557, ZNF250, RP11-209M4.1, FRG2C, TSPYL3, TBC1D31, APBA3, THAP6, SPATA33,
RP11-58E21.1, PHAX, CEP78, RP11-343H5.4, ZNF230, KCNA7, MAP1LC3B2, OLA1P2, LAX1, TRBC1, B3GALT1, RWDD1, SPDYE3, ZNF257, AP000304.12, PCDH11X, RAC1P2, METTL6, LY9, SLFN12L, ZNF813, TAC4, SS18L2, TBCCD1, CELA2A,
AC104634.3, USE1, TMEM116, ZBTB35, CEP135, IRGM, PTCD2, GEMIN6, RPS27P25, G6PC1, RP13-93L13.2, ZNF726, RHOH, ZNF234, AP000687.1, HAMP, ZNF699, CAMK4, RPS4XP22, DHFR2, RP11-466F5.4, KLHL26, RP4-583P15.14, PEX16, KLRD1,
LRRC37A7P, AC092155.1, CRLF3, RP3-499B10.3, SLC25A53, MON1A, ZNF766, ZFAND4, NANOGNB, HDDC3, RPL9P25, PYHIN1, ARHGAP15, RP11-705C15.2, RP11-175B9.2, STX8, ZNF85, REST, STEEP1, MYT1L, ZNF564, AC069063.2, DUSP11, HLA-DRB2, TXK,
MRPS6, SKAP1, CTB-2L9.1, SCML4, ZNF394, RP11-73B8.1, SNAI3, CEP97, RP11-762H8.2, CSNK2B, CCDC150, SLC25A41, RP11-500M8.7, RP11-428G5.7, MED17, RPL9P3, FAM9B, DDX50P1, RP11-30K9.1, CLNK, PTPN7, PCDHA9, TUBB4A, RP11-85G20.2, HEATR4,
ZNF724, AC009060.1, CD96, RP11-407P2.1, RPL21P44, PRAMENP, RP11-152C15.1, AL691477.1, SLC60A2, RNF4, POLR3K, LDHAP4, RP11-820K3.3, SLC24A2, EFCAB5, AC004813.1, APELA, RP11-120J4.1, RAC2, NANOG, MCPH1, RP11-51O6.1, TMSB10P2, RP11-231P20.2, TUBA5P,
ZNF345, RP11-734J24.1, ID2, NTAN1, ZNF232, PRR5, IL2RG, ZNF292, CTB-159G17.3, CTA-313A17.3, ZNF681, LIMD2, RP11-234B24.6, UBIAD1, NRDE2, ANKRD44, CTD-2021K4.1, CIMIP5, ZNF790, ZNF430, RP11-266L9.4, RP1-181J22.1, MPHOSPH9, CLEC2D, ZNF674,
LTB, C1orf56, WDR73, PLEKHD1, APOBEC3G, ADA, AC004980.9, FRG1HP, GOLGA7, FANCF, TRBC2, STAT4, SH2D1A, GPR65, CCDC74BP1, SLC25A21, ACTR3P2, NUDCD2, CTD-2370N5.3, RP11-572P18.1, BUB3, RPL21P18, TRGC2, ATP8A2P3, METTL23,
PTPRCAP, RPS15AP5, RP11-57G10.1, OTUD6A, RP11-289K10.1, CD2, TNFRSF9, LIPT1, NMUR1, KLRG1, CRIPTO, SF3B5, HMGN2P9, OXNAD1, RP11-778D9.4, NTAN1P2, CEP57L1, TAF7, ZNF101, SFT2D3, GPR171, AC104451.2, ITGB7, ATP5F1EP2, CTC-281F24.3,
EDDM3DP, ZNF639, EIF3FP3, SLC51A, ABRACL, KLRC4-KLRK1, CDH18, OR6M1, APOBEC3D, HARBI1, ZNF92, RP11-480N24.4, TOX, FBXO5, PSMB8, CTD-2192J16.15, SCAND1, JMJD4, RP11-8P13.1, DEPDC4, CD3G, CTD-3035D6.1, RP3-452M16.1, CTD-2224J9.4, STRC,
SAMD3, SNTG2, CTD-2192J16.17, CYP2AB1P, AP001052.1, HNRNPKP1, IGHVII-30-43, FTLP5, BPIFA3, DNAAF2, FCMR, RPL10P14, MAP4K1, VPS33A, RP11-75L1.2, YWHAZP7, CMC2, RP11-586D19.1, RP11-275I14.2, SELPLG, ALDOC, FDXACB1, BCAS4, RP11-93O14.1, ARL5AP4
